Organism: Homo sapiens
Source: miEAA, miRWalk Diseases mature

microRNAs (6):
- hsa-miR-122-5p
- hsa-miR-130a-3p
- hsa-miR-143-3p
- hsa-miR-101-3p
- hsa-miR-223-3p
- hsa-miR-152-3p

microRNA set: Hepatitis B
